urocanate hydratase activity
Gallus gallus, Gene Ontology annotations

Catalysis of the reaction: 4-imidazolone-5-propanoate + H+ = trans-urocanate + H2O.

Identifier: GO:0016153
Parent terms: is a hydro-lyase activity
Aspect: molecular function
Evidence codes: IBA biological aspect of ancestor; IEA electronic annotation

Genes annotated directly (1):
- UROC1 (urocanate hydratase 1): enables, IEA; IBA
